Transcription factor: PHF21A (PHD finger protein 21A)
Organism: Homo sapiens
Source: TFLink, small- and large-scale evidence

Targets (242):
BRWD1, MOV10, DNAJB5, UHRF1, EMC9, CRYZL1, SYT8, SPRING, HSCB, EBF4, ZBTB32, PCBD1, ACBD5, HIC1, SMYD4, CBX2, JMJD1C, ZNRF2, SLC22A11, PCOLCE, GNAS, FBXO33, FAR1, RRM2, SLC35F2,
PTGDS, RPA1, OSER1, CYP2R1, RIOK2, SYNCRIP, CTNNB1, FAHD1, ACVR1, VPS37D, ATP5F1E, PAFAH1B3, ITSN1, LOC102723971, PALS1, LMNB1, KMT2A, MPV17L2, CA11, MME, LRRC7, UBE2D4, LRRC32, PWWP2A, SMIM15,
FBXO25, CCDC88C, CAST, RAB4B, ITGA3, S1PR1, HEY1, NR2C1, TTL, EIF2S3, RABGAP1, IL10RA, RASIP1, CAMTA2, TXNRD2, TMEM181, TCOF1, PHF21A, C5orf34, TMEM243, GFER, SRRM5, TK1, C16orf89, CAPN10,
RNPEP, GBA1, SACK1A, NUDT15, SLC35E2A, RNF187, MACO1, ELAC1, TNRC18, KBTBD7, CAT, CSNK1D, VEGFA, CAMSAP2, PGAP6, MXI1, AFMID, UBAP1L, CTDSP2, NADK, DDIT4, SCAPER, NAA16, RAB39A, ACVR2A,
RASSF4, MYADM, ZFP36L2, PIGQ, KEAP1, RHCE, NDUFS7, SLC25A36, TMEM41A, MNX1, CCDC88A, POLD3, POU3F2, CLOCK, WASF1, TBC1D4, TOR3A, HDAC7, CTTNBP2, MALT1, MEF2A, FADS3, TDRKH, B4GAT1, MEIS1,
ERCC1, RPL32, DIP2A, CARHSP1, ICE1, CNBP, QTRT2, SLX9, HERPUD1, ZEB2, SAPCD2, PSPH, HAGH, HLA-DMA, ARHGEF12, SF1, WHAMM, KLHDC9, SERPINH1, PATL1, GAPVD1, KDM3A, ZNF576, ROR2, FOSL2,
BRMS1, PIK3C2B, POLDIP3, TRIOBP, CDC40, DBP, PREPL, STPG1, CCDC191, PLEKHM3, KIAA0319, TRIM26, CDCA7, GPR107, KCNH2, TRIM2, EPB41, PRKCE, ZNF596, UPP2, DAPK1, HNRNPD, AKTIP, TSPAN14, RNFT2,
ZNF555, FZD1, NOTCH2NLA, FAT1, COX16, PPP6R1, ARID1A, PNRC1, IRGQ, CTIF, RPS6KL1, PYCR1, CRBN, ST7, ESCO2, PHF5A, CCNG2, MOAP1, MSANTD2, STARD3NL, PLCXD2, FARP2, FAM135A, ACO2, URGCP,
SCN9A, BRD2, E2F3, WDR81, LRP12, CAMKMT, SLC12A5, ISL2, FGFR4, BCL9L, WWP1, WNK4, IMPA2, GAL3ST4, MID1IP1, SNAP47, GPR21, CHEK2, FBXO21, ETS2, REX1BD, STEAP1B, CCN1, WDR73, RNASE4,
LRRC27, BHLHE40, RBPJ, ATG3, THEM6, VIM, TIGAR, JMJD4, SSBP2, AGTPBP1, EGLN2, SHOX2, RERE, ANG, HELLS, RWDD1, CBLN1
